integrin alphaD-beta2 complex
Sus scrofa, Gene Ontology annotations

An integrin complex that comprises one alphaD subunit and one beta2 subunit.

Identifier: GO:0034690
Synonyms: alphaD-beta2 integrin complex
Parent terms: is a integrin complex
Aspect: cellular component
Evidence codes: IEA electronic annotation

Genes annotated directly (2):
- ITGAD (integrin subunit alpha D): part of, IEA
- ITGB2 (integrin subunit beta 2): part of, IEA
